# Struma Ovarii

Organism: Homo sapiens
Source: Harmonizome dataset DisGeNET Gene-Disease Associations
Set type: disease
Association: gene-disease associations curated from genetic association studies
Measurement: genetic association by data aggregation from genome-wide association and other genetic association studies

Genes (10):
NKX2-1 SMUG1 NRAS SLC26A4 KIT BRAF TG KRAS SYP NCOA4

Link: https://www.disgenet.org/browser/0/1/0/C0038478
